GO term: DNA-(abasic site) binding
Species: Bos taurus
Database: Gene Ontology annotations
Description: Binding to a DNA site that has neither a purine nor a pyrimidine base. Apurinic sites can form spontaneously or when DNA glycosylase removes a damaged base.
Identifier: GO:0140431
Synonyms: DNA AP site binding; DNA-(apurinic site/apyrimidinic site) binding
Parent terms: is a damaged DNA binding
Aspect: molecular function
Evidence codes: IEA electronic annotation; ISS sequence or structural similarity

Genes annotated directly (2):
- APEX1 (apurinic/apyrimidinic endodeoxyribonuclease 1): enables, IEA; ISS
- HMCES (5-hydroxymethylcytosine binding, ES cell specific): enables, IEA
